S-methylmethionine metabolic process
Rattus norvegicus, Gene Ontology annotations

The chemical reactions and pathways involving S-methyl-methionine (SMM). SMM can be converted to methionine by donating a methyl group to homocysteine, and concurrent operation of this reaction and that mediated by MMT sets up the SMM cycle.

Identifier: GO:0033477
Synonyms: S-methylmethionine metabolism
Parent terms: is a modified amino acid metabolic process; is a sulfur compound metabolic process
Child terms with annotated genes: S-methylmethionine cycle (1)
Aspect: biological process
Evidence codes: ISO sequence orthology

Genes annotated directly (1):
- Bhmt2 (betaine-homocysteine S-methyltransferase 2): involved in, ISO

Further genes annotated to more specific terms (1):
- Ahcy (adenosylhomocysteinase)
